Organism: Homo sapiens
Source: Harmonizome dataset CCLE Cell Line Gene Expression Profiles
Set type: cell line
Association: gene-cell line associations by differential expression of gene across cell lines
Measurement: gene expression by microarray

High expression (769):
DGKB, ST18, INSYN2A, HFM1, SLC25A53, KCNT2, NEXMIF, NKAIN3, LRCH2, CASD1, ARID4A, THAP5, HNRNPD, NKAIN2, SHISA8, PDIK1L, MATCAP2, VWDE, HNRNPA1, HNRNPR, SETBP1, ZNF3, CXXC4, MCM3AP-AS1, JHY,
ZNF407, DIRAS2, FGF14, CACNG2, NOL4, SIAH3, DLL1, ZNF620, GLB1L3, TARDBP, RAPGEF4, MAPT-AS1, ATRX, MEIOB, ACVR1C, GRP, SMCR5, NUF2, LOC100506083, LOC100506730, TBC1D24, SRP9, ANKRD18A, ACAT2, VCF2,
PRPF39, MZT1, CSMD3, MYO3A, NALF1, FAR1, ZMAT1, KLHL1, NASP, TOX3, AGPAT5, CEP41, RAB9B, GRK4, LSM5, DUSP26, NDUFA5, IGSF11-AS1, RBM12B, KCNMB2, AIRIM, WDR17, MAP6, PRRG3, CROCCP3,
ABLIM2, CCAR2, KDM1B, PER3, MEAF6, CDKN2B-AS1, SLITRK4, DCD, ZACN, RALYL, RMST, HOXB8, DEUP1, LINC00515, LCORL, NPPA, KCND2, PKD2L1, CIPC, SPAG8, CNTLN, RNF138, SPIN4, CCDC34, ZC3H6,
PJA1, KLHL27, PARK7, HSBP1, TOPORS, ZBTB44, SPRTN, NFIB, PSMA3-AS1, RUNDC3B, DCTN3, MRPL18, PCNX4, CCDC15, DSCAM, CACNA1E, SEPTIN3, HOXB5, WNK3, POLI, ENAH, KCNA4, UBN2, MAML3, USP27X,
ZBTB8B, ZNF785, KRIT1, TIGD4, SLC35D3, GET1, LUC7L2, PRR18, ENHO, IFT80, CADPS2, RPL3L, AHI1-DT, ZDHHC15, FGD5-AS1, LOC646903, GTF2H5, RMI1, EIF4E, NOL9, CNPY1, RSPH4A, ZNF709, RBM26-AS1, PPP1R3E,
LOC100287015, NAP1L3, LOC100506827, GNRH1, YTHDC1, REV3L, SRSF10, CYCS, TMEM106C, LINC00339, IFT74, ARK2C, MRAP2, GCH1, GLCCI1, AMPH, TXNDC16, ST8SIA3, TRPM8, NOX3, LINC00588, SPHKAP, SLC17A8, MCF2L2, SEMA6D,
SDCCAG8, RBBP4, LAMTOR3, THAP2, CENPF, GNG4, OBI1, XKR6, ALG9, SYNGR4, DICER1-AS1, CSTF3, ERH, CCDC102B, H1-5, RALGAPA1, HTATSF1, TMEM209, DDX25, ASB8, NOVA1, HDHD2, FAM76B, BASP1-AS1, PXYLP1,
RIT2, SMAD4, FRY-AS1, IFT38, SPEN-AS1, ZNF271P, LOC283731, RPGRIP1L, LHFPL3, FUT9, PAQR3, LOC100507560, TAS2R10, ZMYM2, ABCC8, RANBP6, ZBTB1, LY6H, PPIEL, KALRN, LOC100128288, POLD3, RIPPLY3, CFAP43, LSAMP,
SLC32A1, TSHZ1, MIAT, ERVK13-1, ZBTB41, STMP1, FGF9, HDAC9, TCF12, CREBZF, MTURN, LHX2, JAKMIP1, ABAT, TNP1, LOC400940, PAK5, ELAVL1, ARFGAP3, AK9, KRT24, NSUN7, IMMP1L, WTAP, LUC7L3,
CHODL, PAXBP1-AS1, PPP1R17, PPIE, HNRNPA2B1, PAXIP1, RADX, GAD2, CPEB3, SV2B, WDFY3-AS2, PUM1, FAM201A, INTS7, RIMKLA, SENP1, ICMT, CRB1, ERICH5, BKGD, TCEAL2, ADAT1, DZIP3, MMP26, RTL5,
LONRF2, ZFP90, ZSCAN30, GNAZ, PAK3, C1QTNF4, C22orf39, SNAP91, SRL, SPIN3, RUFY3, CBX3, MORC3, MAGOHB, C6orf118, PHF2, TRIM9, LINC00342, PABPC4, LOC283588, DNAJB7, POU4F1, ATP4B, UPF3B, MAD2L1,
CRISP2, GPR26, SEC24B-AS1, CYYR1, UBA2, FKBP3, PPM1A, BBS7, SLC30A9, H2AZ2, KBTBD12, LOC100652972, ARL6IP1, SDHAF3, LOC100129617, DNAJC6, HMX2, ZNF396, RRN3, UBQLN2, EPC2, GKAP1, KSR2, WNT8A, MS4A8,
KMT2E, ZSWIM5, DMTF1, PDAP1, GSE1, FANCL, PNN, ZNF24, DDC, CNGA4, RBM26, ZNF713, MTMR9, HOXA7, GABRB3, MBNL3, GXYLT2, LHX8, GREB1, PCSK2, GATAD2B, PACRGL, MICU3, AP3M2, ZMPSTE24,
ATCAY, CA4, HEPACAM2, MIR7-3HG, CCDC112, INSM1, WDR7, CDK8, IGSF9B, ZNF680, SOX1, RPRD1A, EMSY, MARK1, TNKS, B3GAT1, BIVM, ZNF334, HOXD8, DIS3, NEB, KCTD3, SLC7A14, FREM2, CPSF7,
RSF1, VBP1, RNPS1, KLHDC8A, RAP2A, NCBP1, SUN1, LOC100505932, KCNA5, ERCC6L2-AS1, NCAN, MYEF2, TRIM24, SH3GL2, PTGR2, IREB2, NPTX1, MICAL2, FHL5, PCF11, LOC100507353, IL36B, MCF2L-AS1, MEGF11, MRFAP1L1,
RHBDL3, SLAIN1, AGPAT4, TUBGCP3, ASPM, SLC36A4, CFAP70, DPEP3, TECTA, TRAF3IP2-AS1, LRFN5, ZNF501, CDKL3, KCNA1, KMT2C, KCNC1, INTS4P1, LOC100294362, LRRTM2, ZNF491, CACNA1A, KCNH5, ATMIN, ERICH3, AIMP1,
NUP58, PROM1, DCX, ZNRF2, MATR3, SIX3, TDH, KBTBD6, MIB1, RP2, SNCAIP, SANBR, ZNF483, MAPK1IP1L, ZNF559, TMEM31, ACTL6B, TIGD6, C14orf39, ONECUT2, CKAP2, ZNF124, CCDC30, TMEM8B, TXNL4A,
WSB2, TRIT1, HNRNPU, CCP110, ARID2, TMEM128, TAGLN3, ZCCHC18, ATP8A2, GABRG1, CAHM, RBM3, BRD7, ZNF776, TCP1, VCPKMT, IFT140, ZDHHC22, LOC100507419, DEFB125, TRAPPC6B, CDC7, MEOX2, HAUS1, CABP7,
NELL2, FMR1, DNAAF2, SIAH1, CACNA1B, CDKN1B, MYO7A, RBM8A, ZNF624, NRXN1, PLA2G1B, ZNF367, BEX1, GRM3, AGTPBP1, GPR12, NAP1L5, ZNF397, MACO1, BICRAL, ELP1, DMXL2, CADM2, KIF19, KPNA2,
TET2, HNRNPA3, CNTNAP5, UNC80, HIRIP3, UBE2V2, TBP, DPYSL2, PIBF1, ANKRD46, ZNF678, ATRNL1, AFDN, KRABD4, ACYP1, AKT3, HCN3, FTO, CRIP3, SALL3, CCNE2, ISL1, DEK, SCN3A, KIAA1549,
MSANTD2, PRDM13, STXBP5L, CCL27, NECAB1, RAB26, SCGN, NUDT12, ADGRL3, PHF13, PPFIA2, FLVCR1, CELF5, CNOT7, RBMX, LNPK, ZFP1, SLIT2-IT1, NDST4, RBBP5, CRYBA2, CCDC181, DBIL5P, NUCKS1, GRIA1,
PPDPFL, ZFR2, DMC1, FAM228A, DPP6, ING3, ZNF138, LOH12CR2, DLX2, TMSB15B, UBR3, CPE, GPRASP1, GLP1R, ZIC2, SYTL4, DPY19L2, DSCAML1, GDF9, SMOC2, FBXW4P1, KIF21A, KIF1B, ESRRG, PSIP1,
ZNF738, PPP1R9A, ZNF236, LARP1B, FUBP3, RUNX1T1, CDK5R2, LPGAT1, RBM25, CEP57L1, BHLHE22, DDX5, GRIK3, HOXD10, LOC388780, FBXO15, LOC100505912, OTOR, DMD, SALL2, USP37, BCOR, SRSF12, WDR31, ZBTB8A,
CIMIP2C, RPTOR, RTN1, FLJ22184, ADGRV1, KAT6A, FAN1, PGAP1, C9orf72, SMC5, ZBTB21, GADD45G, LCN15, TMEM121B, LANCL2, TMEM69, OR51E2, HPCA, KIF20B, KCNJ12, BRINP2, ADAMTSL2, DYRK1A, KCNIP4, AASDHPPT,
OPA1, ZKSCAN7, RBP1, PCSK1, RGS22, SEC11C, STMN1, ANGPT2, ZMAT4, SCAI, TOX, LOC283070, LOC100130705, PKIB, SLC35F4, MICU2, ELAC1, ZNF280D, C17orf75, ELAVL4, LINC01549, SIX6, ZBTB18, CCSER1, PCDH8,
SEZ6L, LOC100287896, CCDC177, CDKN1C, CFAP418, TTC28-AS1, CEP295, FLRT1, CELF4, TSC22D1-AS1, SCN11A, USP48, CADPS, TOGARAM1, UMODL1, PURG, TIAM1, SP8, RPS6KA6, LOC100272217, TMEM169, SORBS2, ATG10, ARMC1, LOC100130219,
DCHS1, RSPH14, VPS13A, LOC145837, SFPQ, BARX1, MDH1B, PHF14, SYNPR, GPR88, TRAPPC2, TSNAX, MGC16142, RAB28, JAKMIP2, EXOC3-AS1, FRAS1, SLC17A6, ABCA11P, MT3, DCAF10, TMEM178A, NSG1, HACE1, TAL2,
PDXP, PLPPR4, LRRC36, F13B, DBR1, UNC79, HP1BP3, KCNJ6, ZBTB20, GPR6, SFTA3, RBFOX1, SGCZ, SCG5, PUS3, RIMS2, LOC730098, PPIL4, LDB3, LRRTM1, GPR180, LOC100507530, TEX15, SLIT2, CAMTA1,
NDUFC2, NDUFB11, ZNF280C, KIAA0232, VAPB, KIF5C, MAGEE1, KIF14, PLPPR1, SRCIN1, KIF3A, HOXD3, MTCL3, ARID1B, MFSD6, PCDHB9, ASB5, ZNF48, LMO3, SOX11, SEMG2, NAPB, MAGEL2, CALM1, PACRG,
CDH7, TMEM163, UBR7, ZNF721, RP9, CSMD2, DLX6, RAB33B, LRRC4C, DLEU2, ANKRD50, PLAA, ZNF518B, TBCCD1, NUP160, ANKS1B, DNAJC3-DT, TTC3, FBXO11

Low expression (1279):
DEFB124 DHX16 MIR1-1HG CEP104 ZNF526 MMP25 AP3B1 STPG3 HARS2 CFAP45 NPHP4 TBC1D22A ALG12 RHOC PITX3 NR1H2 CIB1 SPATA31F1 POLR1G SPRYD4 MYO7B ACADVL HDAC7 PRKD2 NLGN2
MUC3A ERF RHOG SMARCD2 MGAT1 ENDOV NFKB2 YIF1B CCDC9 RPUSD2 PLCB2 GRN LOC100507330 FRMD8P1 LDB1 TLR2 ARSA RELB FHL3 RLBP1 GSX2 MOGS LMF2 IMP4 MT4
TCTN3 C2 RTF2 TICAM1 YIPF2 GFRA3 ZDHHC24 MOB1A MICALL1 PLCH2 RNF167 STAT2 PPARD RILPL2 ZBTB7B NRBP1 UNC119 ABCD1 PPP1R9B TMEM161A CD1A PLD2 TBC1D9B HADHB CEACAM19
MRPS12 TMBIM6 SLC12A9 TAF6L OGFR SHC1 SLC22A31 CXCR3 SDF4 ALDH1A2 MLXIPL CIDEA GEMIN7 TRPC4AP DRD4 TAGLN2 VTI1A IDE C1orf174 LRRC47 SCAMP2 HLA-DMB PTCRA KLHL17 CRTC2
HDAC3 GMPPA SLC3A2 PBXIP1 SLC35F6 MRPL35 MYCT1 CIMAP1B E2F4 GUCA2A SNX17 GUCY2C OGFOD2 SAMM50 STIM1 NOTCH2 FEZ2 CSNK1D TRADD PXT1 ARHGAP27P1 FLII IVL PML CDK7
SLC61A1 TMEM214 BCKDK KLF16 PFDN1 ZMAT2 SIRT6 ARHGEF1 NOD1 SERPINB13 BTN3A1 KRT73 COX7A2L HMX1 RRP12 TOP1MT ELMOD3 EEF1D HIF3A GSTO1 TRABD ATAD3B EDEM2 NECTIN3-AS1 ART5
CRTC1 NMRAL2P SCO2 BAZ2A MTG2 EHD2 BEST2 BBC3 ABCF3 MKNK1 LRP10 ADM2 ABT1 SCAND2P RIPK3 IFI44L ZNF169 DNPEP GNG5 DHX37 MVK PLBD2 ERGIC3 AAMP RNF181
TWF2 CTDSP2 EML3 TKT RIPK2 GPR101 MAPK15 FKBP8 BLOC1S3 LOC100506834 SMYD5 B9D2 ZNF865 SMO EMILIN1 BTF3P11 ACBD4 ARMC7 HAPLN3 IRF3 ATF6 GYS1 ZFP36 SWSAP1 TTC1
LASP1 NOTUM PAX5 ATP6V0E1 TEDDM1 YIPF1 TM9SF4 CLIC1 CHIT1 KDELR1 PFN1 NAB2 RAB1B ESPNL SYMPK POLR1H NRM ALDOA SPATA31H1 SIX5 HADHA RIPK1 NADSYN1 BYSL SREBF1
SYNE4 LMAN2 GHITM WDR46 ESYT1 ALG3 COX6B1 COX10 HPS6 SURF4 NFS1 ISOC2 RASAL3 ZDHHC16 XYLT2 ALS2CL GAS2L1 OR8G2P MS4A15 TUSC2 ORMDL2 EXOC7 PCDHB11 ECD EEF1AKMT3
KREMEN2 GNAT1 GRWD1 LHB SLC52A3 SIRT2 SEPTIN2 TMEM151A HS3ST5 GLIS3-AS1 SND1 REXO1 KCTD10 RABEP2 ACTB FGF6 TNFRSF12A UBE2Z SLC6A17 EXOSC1 SSR1 BLVRB POM121L12 MRPL37 MMS19
RHPN1-AS1 IGSF8 ILRUN EFCAB14 RBM42 ARID5A TMEM147 CALCOCO2 NUDT18 RHEX C6orf47 DALRD3 OR2H1 ATG7 GM2A EPN1 BCL2L12 RYR3 JADE2 RAB5C CTDSP1 PTPN7 B3GNT4 ADRM1 SLC38A7
RGS10 CIMAP1D EPHB4 M6PR HELZ2 PPP1R18 NUCB1 SIRT7 IMP3 ARF3 CFAP157 NKPD1 HMGXB3 HARS1 KLF14 P4HB TRAM2 CACNG5 FBXL19 OR10H2 TP53I13 MAPKAPK3 PRLH PLA2G2A ADAM15
PDE4A PCSK4 TNIP2 VPS33B TSC22D4 HGS FYB1 MOB3C PROP1 NQO2 PELO TNIP1 WBP1L UBQLNL LTA4H ZDHHC3 PNPLA5 MAP7D3 PHETA1 BICDL2 ZNF622 TAS2R7 FLOT1 GLUD2 TRMU
FZD4 NRBF2 LOC401317 ARPC4 UNC93B1 PSG4 GBGT1 SLC5A6 ZNF106 KLK5 RFXANK OGDH CPXM2 FBXO27 ACTN4 VASP KLC3 GPN1 GCC1 KCTD11 SLC38A10 FAM169BP SKIC2 COQ8B MYG1
CEBPE MYO1C KRT71 DAZAP2 PLEKHO2 ADPGK TRIM21 HLA-G MCCC2 CAPNS1 HEYL HSP90AB1 INTS14 ATOH1 CBR3-AS1 CCL25 TNK1 ST6GALNAC6 DNAJB12 PRDX6 SPATA45 SDF2 XCR1 IL34 CLN3
TMED9 FURIN MXRA8 RAMP3 NDST1 TTLL12 RACK1 PKM SNX12 SHKBP1 ICAM3 SLC52A2 WNT10B GORASP1 POLD4 FBXL6 RBM19 PBX2 MCU TMPRSS2 LINGO3 GPR137 SUPT3H PVT1 ERLIN1
TNFRSF10B QARS FGFRL1 ZNF524 OST4 LOC100506047 LOC646268 CANT1 POP4 NLRP12 GJA8 MAN2B1 TMEM127 AXIN1 USH1G REEP4 PRKCD PRKG1 IL4R AKAP7 MAF1 DNAJB1 SQSTM1 EDC3 SMAGP
APCDD1L DNASE2 P2RY4 C20orf96 CPZ GLB1 AGRN UPK1A LOC338963 ACAP1 FARS2 KCNK9 RMDN3 PRAC2 RPP40 PDCD1LG2 ZBTB22 TP53RK HMG20B CDC14A CYP21A2 ADGRE5 AFM HIVEP2 WDR81
ITGA11 HLA-F ITPKC TAP2 CTBS HLA-B SLC25A1 LSMEM2 STX8 R3HCC1L SCO1 SAMD10 ZDHHC8 PMM2 BMS1 NOL7 PRCP PITPNM2 FAM194C GLB1L PRRC2A NFKBID LINC00163 MEI1 CSRNP1
UNC45A DENND2C CIDEB KCNE4 PRPSAP1 SH3TC2 AAAS TXNDC12 FAAP20 CHRNB1 PSG2 USP39 PRKAG1 CNN2 SERPINF2 CLPS NDOR1 RNF123 CTSA SEPTIN12 GAL3ST2 MYL12A RETSAT NOP2 PTRH1
HSPA4 OPTC BGN PHF23 MCAT ABHD14B IFNLR1 WDR37 PCYT1A TTC7A SMPD2 C20orf141 TTLL4 STAB1 HIF1AN SEC61A1 ACP6 RNF213 EGOT TPRA1 EPS15 CCT4 SLC22A8 SLC25A39 FKBP15
COX14 LOC100130100 RNF25 LLPH CLPTM1 OLFM2 RPUSD1 TTC27 PCBP1 CASP8 APOBR LPO ETHE1 RXRB NPC2 SERPINA3 XIST ZNF581 SMIM3 CLCF1 RPS23 EVC BPI HSF1 COPB2
OXA1L CCDC97 MRAP PFDN6 TAS2R1 STARD3 SLC39A7 DCBLD1 CALML5 TMEM115 CEBPB NFE2L2 JPH2 ARPC2 FOSL2 IL17RC RHOA NOTCH3 NOP10 ARF6 SLC25A3 ORAI1 LMOD1 LHX3 FCHSD1
DUSP11 TBL3 SPRYD3 PHLDB3 SOD3 DTX2P1-UPK3BP1-PMS2P11 SHMT2 SUCLG2 STIMATE SLC35C1 TSPAN32 PPT2 MMP19 OTX2 KCNJ5 HPS1 ZCCHC9 C6 VPS26C RARG CYB561D2 ZER1 CD82 KIF16B CYP11B1
SSH3 GSTK1 TSNARE1 PRDM11 OXR1 LINC00320 CAMK2G PPP1R15A SVEP1 PAX7 ARRDC1 RANGAP1 TOB2 ROPN1L RAP2B GSDMD ATP10B CRYAA GLO1 RGS18 MTMR14 MRPL45 OCEL1 ALDH16A1 ANXA11
PNPLA2 PI16 TEAD2 TGFB1 CD5 SLC22A13 TCN1 TAC3 KIAA0930 DHX34 URM1 ZFYVE19 ZYX C1orf159 SERTAD1 IDO1 IL27 TRPM4 CD58 COPA TCEANC2 CDC42EP2 MAPKAP1 PLIN3 FEM1B
OR51I2 NUP37 LRRC43 TRIM27 GLRX3 GSK3A TRAV22 FASTK PDIA6 RPUSD3 RBPMS2 TVP23C LOC100128374 RPS14 SORBS3 MRPS18B ABCC2 ORAI3 TMED3 SMOX MC2R NCR3 TSLIG2 CELA1 RHOH
NMT1 PADI1 NOP9 BTN2A1 MLANA RSPO3 MED9 AP2A1 PSAP IL4I1 GTF2H4 GEMIN4 RILP PIGR GLTPD2 EMC3 NANS GATAD2A SBSN CSF1R PRKCG NES SLC5A8 NR1D1 MAPKAPK2
RAB35 GADD45B NPM3 ALOX15B GMPPB SAE1 SCP2 MAPK14 HELB ADAMTS10 OAF PLEC POLDIP2 FASTKD4 EXOSC4 VWA7 NCLN WDR1 AQP1 NCOR2 WNT7B MLEC LUZP4 TDRG1 ATG16L1
DAP3 CCDC51 NUDT22 ESR1 BSND INPP5K ZDHHC19 HIGD2A CST9L GPR108 RAX ACOT13 MAT2A ABCF1 ZNF217 HEXB CD99P1 TRAV6 TGOLN2 IER2 GH1 MAN2B2 NHEG1 PREB MEIS3
AGTRAP B3GNT8 PRODH KRTAP4-6 MAN2C1 KTI12 LINC00523 MTMR8 GMPR2 OR1G1 LRRC41 LUZP1 KRT83 THAP4 EFR3A BTNL3 DSCR10 NAT10 TARBP2 PTGDS PTRH2 BTN2A2 NACC1 CDV3 HAP1
CAPN1 FAH RNH1 DAXX CTF1 FDXR CYP4F2 GRM7 PWP1 TK1 PICSAR SELENOO SLC1A5 POLE4 LDLRAP1 OXER1 CBLN4 POP5 ODF1 HRH3 MAP4 R3HDM4 SAR1A CPTP DCDC2B
LYZL4 PTPN9 C11orf86 ELAC2 MALT1 TEX264 TSKU BTN3A2 OLAH IFI27L2 UBE2J2 ELOVL1 NSUN4 TBC1D17 OR6A2 AMT SEMA5A PPP5C UGP2 DSTNP2 PTGIR ATF6B ZNF787 TOP3B RABAC1
FMO4 ARAP3 MBOAT7 IGFLR1 RASGRF1 SLC13A2 REG4 NYX MRPS22 PDGFB SLC14A2 LRRC32 ENPP3 MAT2B GATA4 CHST14 C14orf119 TRIM26 H3C3 MYO9B PRORP FYCO1 HLA-E CST4 KHNYN
ECHDC2 UPK3B JAGN1 ASCC1 TMEM140 SH3BGRL3 SLC35A2 SLC22A12 PSMD9 SRXN1 LMAN1L RRAS CLEC4M SUPT4H1 SLC66A3 ATOSB SNX1 TSSK6 SERPINH1 SHISA5 EIF6 TTC41P PIEZO1 LYRM4 MECR
ZBTB9 IL12B CA3 SHARPIN LOC286359 TSLIG3C BORCS6 DRG2 PSME1 IL27RA TRAF2 C1R LPIN3 PPP1R11 RGS19 PRSS3 TNFSF9 MSN HEXA SBNO2 LINC00052 SLC39A1 RAP1A GSS DIAPH1
ATG5 GALK1 MRGPRX3 CDYL MRPL38 PEAR1 PNKD TFPT LINC00615 COMT HLA-C PCDH1 NCSTN CASP10 SF3B6 LINC02912 RABEPK LOC100505711 CASP7 CD22 MICB PPM1N ZFYVE27 MAN2A1 GGA3
RHOD PLPP7 CCNT1 AGPAT2 JAK1 RRP9 SLC25A43 SEMA7A FTSJ3 ABCG8 ATXN1 ACSF2 MGMT SELPLG GPR15 SCN1B EFTUD2 TAPBP TDRD5 NLE1 SEPHS2 COQ10B PCDHGA11 NME6 SYPL1
DHX58 LPCAT4 MOBP TAP1 SMCR8 CRTAP DPP9 TFIP11 SAP30BP PPARA PLA2G15 EIF3A FKBP11 SPPL2A BBLN IGHMBP2 EVA1B TRMT1 AQR EPOR TRAF7 TMEM160 NPM1 CNNM4 MYOZ3
ZNF593 PSAPL1 TRAFD1 RGS6 LOC100499194 C6orf15 LRRC59 MYO15B EPX SP100 DNAAF3 ADAP1 ISG15 CLCN7 ELF1 PNKP SUPT6H CXCL14 TNFRSF13B BRSK1 HNRNPCL1 TMEM143 MICU1 EPS8L1 SEC24C
CREG1 MMP14 CLEC5A PGPEP1 COMMD1 MCFD2 P2RX4 C1RL-AS1 GABRQ UBL7 CCNDBP1 GRIN1 MRPS5 AP2B1 CARM1 NDEL1 BCAN CCDC32 CNPY3 LARP4B USP5 NHLRC4 TMSB4Y HOMER3 SECTM1
BMP3 RBM12B-AS1 CC2D2B RELL2 STX4 COLGALT1 FOXB1 TRIM39 HDAC11 TRPV6 SERTAD2 NEAT1 AVL9 PLK3 PLOD1 PFDN5 ADCK5 HOXB1 EDEM1 RCSD1 KIAA1217 LOC100506125 BABAM2 TMEM150A WIPI1
PSME3 MRPS2 FAM53C POMGNT1 TRAPPC3 ERGIC1 ASPSCR1 CPNE9 TRPC7 GSC ADAM10 TMEM120A ITM2A MYBBP1A PTPA CLK3 HYAL2 ABHD16A ZBTB32 IL1RAP TREX2 TRIOBP MAMSTR LATS2 CORO1B
ABHD15 TIFAB FKRP AAR2 KRT36 CCR1 SSH1 PLEKHF1 PPP1R37 APBB3 PGR DKKL1 LOC100507156 HROB CD3E TRUB2 OR6W1P NOB1 SNAPC2 CATSPERG SLC38A9 HLA-DMA AUP1 PITPNM1 IGLV2-14
GLOD5 SQOR RIN1 CCDC134 SLC22A14 LOC100505918 EPS8L3 HLA-DOB FKBP6 GORASP2 SLC6A20 NHEJ1 VPS18 ADPRH HIPK4 BTNL8 ALX3 MPI VRK3 TMPRSS13 TPM4 GALR3 ZNF384 KLK14 EHBP1L1
DERL2 DDA1 TUBA4B TRIP12 GH2 KAZALD1 TTTY12 TMEM259 INO80 SERPINB7 VWF GPI RTCA NHERF1 UBA7 SLC25A28 DR1 ITIH1 WWP2 SLC6A5 DUSP14 SLC27A1 PFKL PDZK1IP1 NOS2
MOSPD3 NAGPA LOC100506526 RASIP1 DCAF4 DUOXA2 LOC285819 PNPLA6 OTOF ADAMTS12 RGS14 LYPLA2 PRELID1 ACTL7B LOC145845 HM13 SPEM1 PSMB9 NADK REST APOBEC3D TCN2 PLPP4 TTC31 C10orf90
STK17A MS4A12 ECE2 ZNFX1 SRA1 SIGLEC8 LPP CTSD SLC36A1 ANKRD22 CARMN PXN PSG5 ATXN7L3 BHLHE23 LCNL1 CD63 KCNK16 AURKAIP1 FXYD3 PGAM5 DRAM1 ZNF687 MYBPH GPS1
ALDH3B2 FLT4 SLC35H1 PRM2 DCTN2 BRWD1-AS1 LIF SH3BP1 SLC17A1 PSMC4 SELENOS QPCTL BOLA3 PACSIN3 DTWD2 PIAS4 DDO ACY3 GIT2 CLDN8 ADAMTS5 CYP3A4 CYP11B2 HMGA1P4 GPR156
CLCA3P RALY EMILIN2 OS9 AQP7 DNAJB8 CTXN3 MRPL10 NCOA4 NHSL3 ZNF598 NFE2L1 TENT5B DUSP15 SIRT4 ARL1 TNFRSF10C GRIN2D RFT1 MPDU1 AKAP10 LOC286149 NOC2L KCNT1 ANXA4
HMGN4 WNT2B MYC CCNG1

Gene set: NCIH1092
disease: carcinoma; classic small cell lung cancer (lung primary) (Cell Line Ontology, CLO_0007980)
